# RNF20

Organism: Homo sapiens
Source: Harmonizome dataset Pathway Commons Protein-Protein Interactions
Set type: interacting protein
Association: protein-protein associations from low-throughput or high-throughput protein-protein interaction data
Measurement: association by data aggregation

ring finger protein 20, E3 ubiquitin protein ligase. The protein encoded by this gene shares similarity with BRE1 of S. cerevisiae. The protein encoded by this human gene is an E3 ubiquitin ligase that regulates chromosome structure by monoubiquitinating histone H2B. This protein acts as a putative tumor suppressor and positively regulates the p53 tumor suppressor as well as numerous histone H2A and H2B genes. In contrast, this protein also suppresses the expression of several protooncogenes and growth-related genes, including many genes that are induced by epidermal growth factor. This gene selectively suppresses the expression of some genes by interfering with chromatin recruitment of transcription elongation factor SII (TFIIS). [provided by RefSeq, Feb 2012] (NCBI Entrez Gene Database, 56254)

Genes (133):
H2BC18 PSMD3 H4C6 NUP160 PAAF1 GABARAPL1 CBR1 CDC73 COPS3 STK4 ITSN2 IRAK1 PSMD14 CSE1L PSMD7 PAF1 CTR9 ONECUT1 H2BC17 AR USP15 PMS1 CTTN RANGAP1 SKIC8
PRKCD PSMC1 EIF3E H3C15 PSMD12 USP9Y DDB1 SUPT16H ABRAXAS2 PSMA7 PSMC4 NCKAP1 H2BC11 GABARAP H2BC3 PRKAR1A PI4KA SMURF2 H2BC14 UBE2B PSMD2 H2BC13 KRT4 UBC UBE2A
STAU1 ILF2 PIK3R4 H2BC26 CTU1 PSMD10 CUL1 PSMC3 H2BC7 COPS2 HTT TP53 RPN1 PRKCI COPS6 USP47 SLX4IP COPS7A WAC PAGR1 PPP1R12A FBXW4 PSMD5 COPS8 PSMD1
H2AC20 PSMD11 ATG4B PA2G4 SUMO2 PPM1A HUWE1 H2BC1 H2BC21 RNF40 JAK1 PSMD6 NSUN2 MSL2 CSNK1D LEO1 CDK9 GDI2 DDX6 NXF1 H2AC19 COPS4 MSL1 SERBP1 SUMO3
RTF1 YWHAQ SLX4 ERCC4 ZDHHC17 ELP1 CSNK1E UBB ATM H2BC15 SYNE2 ATG3 MYO1E PPM1B H2BC5 URM1 BABAM1 UBA1 RNASEH1 PSMC2 H2BC9 LIMD1 PEX2 KIF5B COPS5
H2BC12 ARHGAP21 UBE2E1 SUMO1 PSMC5 IRS4 MOCS3 CDKN2B

Link: http://www.ncbi.nlm.nih.gov/gene/56254
